# proton transmembrane transporter activity

Organism: Xenopus tropicalis
Source: Gene Ontology annotations
Aspect: molecular function
Evidence codes: IBA biological aspect of ancestor; IEA electronic annotation

Enables the transfer of a proton from one side of a membrane to the other.

Genes annotated directly (3):
- ucp2 (uncoupling protein 2 (mitochondrial, proton carrier)): enables, IBA
- ucp1 (uncoupling protein 1): enables, IBA
- ucp3 (uncoupling protein 3 (mitochondrial, proton carrier)): enables, IBA

Genes annotated directly: enables, IEA (13):
- atp5mc2 (ATP synthase membrane subunit c locus 2)
- atp5mc3 (ATP synthase membrane subunit c locus 3)
- atp5me (ATP synthase membrane subunit e)
- atp5mg (ATP synthase membrane subunit g)
- atp5pb (ATP synthase peripheral stalk-membrane subunit b)
- atp5pd (ATP synthase peripheral stalk subunit d)
- atp5pf (ATP synthase peripheral stalk subunit F6)
- atp6v0b (ATPase, H+ transporting, lysosomal 21kDa, V0 subunit b)
- atp6v0c (ATPase, H+ transporting, lysosomal 16kDa, V0 subunit c)
- atp6v1c1 (ATPase, H+ transporting, lysosomal 42kDa, V1 subunit C1)
- atp6v1c2 (ATPase, H+ transporting, lysosomal 42kDa, V1 subunit C2)
- mt-atp6
- mt-atp8

Further genes annotated to more specific terms (91):
atp12al, atp4a, atp5f1a, atp5f1b, atp5f1c, atp5f1d, atp5f1e, atp5mf, atp5po, ATP6, atp6v0a1, atp6v0a2, atp6v0a4, atp6v0d1, atp6v0d2, atp6v0e1, atp6v0e2, atp6v1a, atp6v1al, atp6v1b1, atp6v1b2, atp6v1d, atp6v1e1, atp6v1f, atp6v1g1,
atp6v1g2, atp6v1g3, atp6v1h, clcn3, clcn7, COX1, hvcn1, letm1, LOC100127794, LOC100490887, LOC100496331, LOC100496487, LOC100496642, LOC101731580, LOC101731639, mt-co1, mt-co2, mt-co3, mt-cyb, mt-nd1, mt-nd2, mt-nd3, mt-nd4, mt-nd4l, mt-nd5,
mt-nd6, mtnap1, ND3, ndufa10, ndufs1, ndufs2, ndufs3, ndufs7, ndufs8, ndufv1, ndufv2, nnt, otop1, otop1.2, otop2, otop3, slc11a1, slc16a1, slc17a7, slc2a13, slc30a5, slc30a8, slc32a1, slc36a1, slc45a1,
slc45a2, slc45a3, slc9a1, slc9a2, slc9a2l, slc9a3, slc9a4, slc9a5, slc9a6, slc9a7, slc9a8, slc9a9, slc9d1, tcirg1, uqcrfs1, XB5937757

Identifier: GO:0015078
Synonyms: hydrogen ion transmembrane transporter activity; proton transporter activity
Parent terms: is a monoatomic cation transmembrane transporter activity
Child terms with annotated genes: cytochrome-c oxidase activity (4); quinol-cytochrome-c reductase activity (2); NADH dehydrogenase (ubiquinone) activity (16); P-type proton-exporting transporter activity (2); proton-translocating NAD(P)+ transhydrogenase activity (2); proton channel activity (21); solute:proton symporter activity (7); proton-transporting ATPase activity, rotational mechanism (23); metal cation:proton antiporter activity (18); chloride:proton antiporter activity (2); glycine:proton antiporter activity (1); gamma-aminobutyric acid:proton antiporter activity (1)
